# GDP-mannose transmembrane transport

Organism: Candida albicans SC5314
Source: Gene Ontology annotations
Aspect: biological process
Evidence codes: IBA biological aspect of ancestor; IGI genetic interaction

The process in which GDP-mannose is transported across a membrane.

Genes annotated directly (1):
- VRG4 (GDP-mannose transporter): acts upstream of or within, IGI with SGD:S000003193 PMID:11741841 | involved in, IBA

Identifier: GO:1990570
Parent terms: is a purine nucleotide-sugar transmembrane transport
